microRNA set: UDP catabolic process (GO:0006256)
Species: Mus musculus
Database: miEAA, GO Annotations indirect mature

microRNAs (13):
mmu-miR-19b-3p mmu-miR-124-3p mmu-miR-7b-5p mmu-miR-17-5p mmu-miR-5135 mmu-miR-362-5p mmu-miR-125b-5p mmu-miR-3082-5p mmu-miR-26a-5p mmu-miR-149-5p mmu-miR-139-5p mmu-miR-758-3p mmu-miR-15a-5p
